ZNF408 (zinc finger protein 408)
Homo sapiens, ChEA3 tissue library, prostate

Content: genes co-expressed with the factor in samples of this tissue

Co-expressed genes (300):
HPS6, TSSC4, INTS5, RIC8A, SAC3D1, TAF6L, RAB35, PTGES2, YIF1A, SIRT6, TMEM250, ZNF668, ZDHHC16, ADRM1, RPUSD1, AIP, DDX28, BYSL, KCTD5, UBTD1, SDHAF1, THAP11, HRAS, SLC10A3, PSMD3,
WRAP53, MRPL38, PEX16, SNRPB, ZNHIT2, ZFPL1, CTU2, MCRS1, TRIM28, RNH1, GPR137, MRPL28, RANGAP1, PPP4C, CLPP, ZMYND19, KBTBD4, NOC4L, MRPL4, SENP3, REEP4, ERAL1, STK32C, ABHD8, COASY,
MTA2, TUBB4B, YJU2, CFL1, RBM42, VPS18, MRPL11, PPP1CA, HSPBP1, PI4K2A, SGTA, SLC39A3, PRMT5, PGAM1, POLR2C, DOLPP1, DPP3, ELAC2, APEX2, RPUSD2, WDR46, PSMC4, ADISSP, TRAF2, TUT1,
ZDHHC5, ESRRA, AKIP1, TWNK, NAIF1, FANCE, TOR2A, TEDC2, MRPS12, SF3B4, WDR5, UBL4A, STOML2, MRPL49, ZDHHC12, MRM1, SLC27A4, ZNF319, PAXX, TBL3, FKBPL, ALYREF, REXO4, CHMP1A, NT5C3B,
SSNA1, GIPC1, NELFB, UCK1, WDR18, POP7, HMBS, FASTKD4, PKP3, ACTR5, ST6GALNAC4, UBL7, EIF5A, B4GALT3, CLP1, CDC34, PPP1R14B, ZBTB9, RTN4R, PRICKLE3, SLC61A1, ZNF581, LAMTOR1, PMPCA, PRPF19,
CCT7, R3HCC1, MRPL12, RAE1, PTDSS2, SNAPC2, YDJC, DLST, RPS6KA4, NCLN, KLF16, DDX49, DCAF15, TMUB1, EIF4H, SH3GL1, AHCY, PUF60, RILP, GTF3C5, POLRMT, MRPL10, NPM3, AP2M1, CIAPIN1,
MEPCE, NDUFV1, TK1, MRM2, UNC93B1, GSS, ENTR1, IRAK1, BCL2L12, MRPS2, TMEM203, UBE2S, SLC52A2, DPCD, ZNF48, IKBKG, BSG, KATNB1, TMEM147, BTBD6, TSSK6, EMC6, SARS2, MPDU1, SSRP1,
ALKBH1, GPS1, FXR2, AAR2, ZNF511, UBXN1, PWWP2B, CDC20, CHTF8, UNC45A, FPGS, GMEB2, FAU, NDUFS3, SLX9, BBLN, YKT6, EXOSC5, MRPL16, FBXW9, CCNE1, EMC8, MPG, PSMC3, PLK1,
FBXL15, RUVBL2, CCM2, HNRNPL, BANF1, DHX16, USP5, DYNC2I2, TALDO1, CDR2L, KARS1, RPL8, TOMM40L, ZSWIM3, TRAF7, MRM3, DCPS, NSDHL, PTBP1, RNF126, BORCS6, SEPHS1, U2AF2, UBE2M, PSMD2,
MRPL21, MRPL2, MAP2K2, SLC35C1, RCE1, ALG1, DOLK, NDUFA8, SRP68, CFAP119, PGAP2, FANCG, FADD, PSMG3, AFG2B, ZNF598, CHCHD2, MEN1, MIF4GD, FARSA, TAF6, C11orf98, CUEDC2, DDA1, ALKBH3,
VARS1, BAK1, BABAM1, TACO1, PRKAR1B, RPS2P5, HARBI1, SURF4, PPAN-P2RY11, JPT1, FBXW5, TPI1, GANAB, MKS1, PKMYT1, TARBP2, EIF6, MRPL17, AURKB, FAM174C, ZNF777, DNAAF5, CYC1, TUBG1, MCM2,
SNRNP25, GPKOW, RNF113A, MACROD1, SF3A2, RASSF7, TTC9C, THOP1, ATP5MF-PTCD1, THEM6, HMCES, RAB5C, POLD1, COX8A, BCKDK, CLUH, RBM4, FEN1, B3GAT3, NSMCE3, TUFM, EIF4A3, IFRD2, SIGMAR1, MRPS34
